Organism: Homo sapiens
Source: miEAA, NPInter mature

microRNAs (4):
hsa-miR-670-5p, hsa-miR-151b, hsa-miR-151a-3p, hsa-miR-193b-3p

microRNA set: FAM198A
